Organism: Xenopus laevis
Source: Gene Ontology annotations
Aspect: molecular function
Evidence codes: IEA electronic annotation

Genes annotated directly: enables, IEA (5):
- gh2.S
- jak1.L (Janus kinase 1 (a protein tyrosine kinase) L homeolog)
- jak1.S (Janus kinase 1 (a protein tyrosine kinase) S homeolog)
- jak2.L (Janus kinase 2 (a protein tyrosine kinase) L homeolog)
- tyk2.L (tyrosine kinase 2 L homeolog)

GO term: growth hormone receptor binding
Binding to a growth hormone receptor.
Identifier: GO:0005131
Parent terms: is a cytokine receptor binding; is a hormone receptor binding
